PMC9892899-Table 4.docx-3-AKT3 AKT3
Homo sapiens, Enrichr library Rummagene kinases

Study: PMC9892899
Set type: gene sets mined from supplementary tables of open-access papers
Resource: https://rummagene.com/

Genes (15):
- BAP1 (BRCA1 associated deubiquitinase 1)
- CCNE1 (cyclin E1)
- CHEK2 (checkpoint kinase 2)
- ERCC2 (ERCC excision repair 2, TFIIH core complex helicase subunit)
- FGFR1 (fibroblast growth factor receptor 1)
- GNAS (GNAS complex locus)
- JAK2 (Janus kinase 2)
- MAP2K4 (mitogen-activated protein kinase kinase 4)
- MSH2 (mutS homolog 2)
- NF2 (NF2, moesin-ezrin-radixin like (MERLIN) tumor suppressor)
- PALB2 (partner and localizer of BRCA2)
- PPP2R1A (protein phosphatase 2 scaffold subunit Aalpha)
- RAD51D (RAD51 paralog D)
- SETD2 (SET domain containing 2, histone lysine methyltransferase)
- STAT3 (signal transducer and activator of transcription 3)
